Relations of Homo sapiens LLPH in curated interaction databases, through Pathway Commons

LLPH interacts with AATF (BioGRID) [PMID 31363146]; ABT1 (BioGRID) [PMID 33961781]; ADARB1 (BioGRID) [PMID 33961781]; AGR2 (BioGRID) [PMID 30575818]; ANO7 (BioGRID) [PMID 32176628]; ANOS1 (BioGRID) [PMID 33961781]; APP (BioGRID) [PMID 21244100, 21832049]; AURKAIP1 (IntAct/BioGRID) [PMID 29568061]; BMS1 (BioGRID) [PMID 33961781]; BRIX1 (BioGRID) [PMID 33961781]; C8orf33 (BioGRID) [PMID 33961781]; CCDC140 (BioGRID) [PMID 33961781]; CGAS (BioGRID) [PMID 30471916]; CMSS1 (BioGRID) [PMID 33961781]; CNBP (IntAct/BioGRID) [PMID 28514442, 33961781]; CTCF (BioGRID) [PMID 33961781]; DCAF4 (BioGRID) [PMID 33961781]; DDRGK1 (BioGRID) [PMID 32807901]; DDX21 (BioGRID) [PMID 33961781, 35271311]; DDX31 (BioGRID) [PMID 33961781]; DDX55 (BioGRID) [PMID 33961781]; DKC1 (BioGRID) [PMID 33961781]; DOT1L (BioGRID) [PMID 35850772]; ECT2 (BioGRID) [PMID 31586073]; EIF2AK2 (IntAct/BioGRID) [PMID 32707033].
LLPH interacts with EIF4ENIF1 (BioGRID) [PMID 34133714]; ESR1 (IntAct/BioGRID) [PMID 31527615]; ESR2 (BioGRID) [PMID 29509190]; FARS2 (BioGRID) [PMID 33961781]; FTSJ3 (BioGRID) [PMID 33961781]; GLE1 (BioGRID) [PMID 33961781]; GRSF1 (BioGRID) [PMID 32877691]; H1-6 (BioGRID) [PMID 33961781]; H1-8 (BioGRID) [PMID 33961781]; H2AX (BioGRID) [PMID 33961781]; H4C1 (BioGRID) [PMID 30804502]; H4C11 (BioGRID) [PMID 30804502]; H4C12 (BioGRID) [PMID 30804502]; H4C13 (BioGRID) [PMID 30804502]; H4C14 (BioGRID) [PMID 30804502]; H4C15 (BioGRID) [PMID 30804502]; H4C16 (BioGRID) [PMID 30804502]; H4C2 (BioGRID) [PMID 30804502]; H4C3 (BioGRID) [PMID 30804502]; H4C4 (BioGRID) [PMID 30804502]; H4C5 (BioGRID) [PMID 30804502]; H4C6 (BioGRID) [PMID 30804502]; H4C8 (BioGRID) [PMID 30804502]; H4C9 (BioGRID) [PMID 30804502]; HDLBP (BioGRID) [PMID 36244648].
LLPH interacts with HP1BP3 (BioGRID) [PMID 33961781]; IFI16 (IntAct/BioGRID) [PMID 25665578]; IL17B (BioGRID) [PMID 33961781]; ILF3 (BioGRID) [PMID 35271311]; IPO5 (BioGRID) [PMID 35271311]; ITFG1 (BioGRID) [PMID 25437307]; KLF12 (IntAct/BioGRID) [PMID 35140242]; KNOP1 (BioGRID) [PMID 33961781]; KRI1 (IntAct/BioGRID) [PMID 32296183]; KRR1 (BioGRID) [PMID 33961781]; LARP7 (BioGRID) [PMID 33961781]; LIN28A (IntAct) [PMID 34816099]; LYAR (IntAct) [PMID 17353931]; MACROH2A2 (BioGRID) [PMID 33961781]; MAGEB10 (IntAct/BioGRID) [PMID 28514442, 33961781]; MEN1 (BioGRID) [PMID 35850772]; MNDA (BioGRID) [PMID 25665578]; MYC (BioGRID) [PMID 35013218]; MYCN (BioGRID) [PMID 35013218]; NFIC (IntAct/BioGRID/HPRD) [PMID 16189514]; NHLH1 (IntAct/BioGRID) [PMID 35140242]; NLE1 (BioGRID) [PMID 33961781]; NR2C2 (BioGRID) [PMID 30463901]; NSD2 (BioGRID) [PMID 33961781]; OAS3 (IntAct/BioGRID) [PMID 30833792].
LLPH interacts with OASL (BioGRID) [PMID 33961781]; PDCD11 (BioGRID) [PMID 33961781]; PNMA8A (BioGRID) [PMID 33961781]; PRDM15 (BioGRID) [PMID 33961781]; PRKRA (BioGRID) [PMID 33961781]; PRR11 (BioGRID) [PMID 26186194, 33961781]; PRR15 (BioGRID) [PMID 33961781]; PSPC1 (BioGRID) [PMID 35271311]; PUM3 (BioGRID) [PMID 33961781]; PURA (BioGRID) [PMID 33961781]; PYHIN1 (BioGRID) [PMID 28077445]; RAF1 (BioGRID) [PMID 36244648]; RBM19 (BioGRID) [PMID 33961781]; RBM28 (BioGRID) [PMID 33961781]; RBM34 (BioGRID) [PMID 33961781]; REXO4 (BioGRID) [PMID 33961781]; RNF113A (BioGRID) [PMID 35819319]; RPL11 (BioGRID) [PMID 35271311]; RPL12 (BioGRID) [PMID 33961781]; RPL13 (BioGRID) [PMID 33961781]; RPL14 (BioGRID) [PMID 26186194, 33961781]; RPL15 (BioGRID) [PMID 33961781]; RPL17 (BioGRID) [PMID 33961781]; RPL26L1 (BioGRID) [PMID 33961781]; RPL3 (BioGRID) [PMID 33961781].
LLPH interacts with RPL30 (IntAct/BioGRID) [PMID 28514442, 33961781]; RPL31 (BioGRID) [PMID 34079125]; RPL36AL (BioGRID) [PMID 33961781]; RPL37A (BioGRID) [PMID 33961781]; RPL4 (BioGRID) [PMID 33961781]; RPL5 (BioGRID) [PMID 35271311]; RPL7A (BioGRID) [PMID 33961781]; RPLP0 (BioGRID) [PMID 33961781]; RPS13 (BioGRID) [PMID 33961781]; RPS15 (BioGRID) [PMID 33961781]; RPS16 (BioGRID) [PMID 33961781, 35271311]; RPS2 (BioGRID) [PMID 26186194, 33961781]; RPS3 (BioGRID) [PMID 33961781]; RPS3A (BioGRID) [PMID 33961781]; RPS5 (BioGRID) [PMID 33961781]; RPS6 (IntAct/BioGRID) [PMID 29568061, 34079125]; RPS8 (BioGRID) [PMID 26186194, 33961781]; RRP8 (BioGRID) [PMID 33961781]; RSL1D1 (BioGRID) [PMID 33961781]; SRP9 (BioGRID) [PMID 35271311]; SRPK2 (IntAct/BioGRID) [PMID 32707033]; SRPK3 (IntAct/BioGRID) [PMID 23602568, 32707033]; SRSF12 (BioGRID) [PMID 33961781]; SRSF5 (BioGRID) [PMID 33961781]; SRSF6 (BioGRID) [PMID 33961781].
LLPH interacts with STRBP (BioGRID) [PMID 33961781]; SURF6 (BioGRID) [PMID 33961781]; TAF1D (BioGRID) [PMID 33961781]; TOE1 (BioGRID) [PMID 33961781]; TOP2A (BioGRID) [PMID 35271311]; UBE2I (BioGRID) [PMID 34133714]; URB1 (BioGRID) [PMID 33961781]; WDR46 (BioGRID) [PMID 33961781]; YBX1 (BioGRID) [PMID 33961781]; YBX2 (BioGRID) [PMID 33961781]; YTHDC2 (BioGRID) [PMID 33961781]; ZBTB24 (BioGRID) [PMID 33961781]; ZC3H18 (BioGRID) [PMID 29298432]; ZC3H3 (BioGRID) [PMID 26186194]; ZC3HAV1 (IntAct/BioGRID) [PMID 28514442, 29395067, 33961781]; ZFP41 (IntAct/BioGRID) [PMID 32296183]; ZNF184 (BioGRID) [PMID 33961781]; ZNF317 (BioGRID) [PMID 33961781]; ZNF346 (BioGRID) [PMID 33961781]; ZNF354A (BioGRID) [PMID 33961781]; ZNF574 (BioGRID) [PMID 33961781]; ZNF689 (BioGRID) [PMID 33961781]; ZNF770 (BioGRID) [PMID 33961781]; ZSCAN25 (BioGRID) [PMID 33961781].